Organism: Rattus norvegicus
Source: miEAA, GO Annotations indirect mature

microRNAs (6):
rno-miR-128-3p, rno-miR-29b-3p, rno-miR-34a-5p, rno-miR-7a-5p, rno-miR-7b, rno-miR-93-5p

microRNA set: embryonic skeletal system development (GO:0048706)
